# Dental Caries

Organism: Homo sapiens
Source: Harmonizome dataset CTD Gene-Disease Associations
Set type: disease
Association: gene-disease associations by manual literature curation
Measurement: association by literature curation

Localized destruction of the tooth surface initiated by decalcification of the enamel followed by enzymatic lysis of organic structures and leading to cavity formation. If left unchecked, the cavity may penetrate the enamel and dentin and reach the pulp. The three most prominent theories used to explain the etiology of the disease are that acids produced by bacteria lead to decalcification; that micro-organisms destroy the enamel protein; or that keratolytic micro-organisms produce chelates that lead to decalcification. (Experimental Factor Ontology, EFO_0003819)

Genes (30):
PRL DRD2 IL6 NPY HSPA5 CYCS NOS1 VEGFA DDIT3 OPRK1 HSPB1 MAPK1 IL10 OPRM1 DRD1 NFKBIA BAK1 PRKCD FAS PTGS2 ARHGDIA CASP3 GPD1 IL1B OPRD1
AKT1 MAP2K1 HSPA8 MAPK3 CDKN1A

Link: http://ctdbase.org/detail.go?type=disease&acc=MESH:D003731
